# Aloxistatin

Organism: Homo sapiens
Source: DSigDB
Evidence: PubChem bioassay activity

Targets (2):
- GFER (growth factor, augmenter of liver regeneration)
- ATXN2 (ataxin 2): Potency 3.1623 uM
